spinocerebellar ataxia 5
Caenorhabditis elegans, Alliance of Genome Resources disease annotations

An autosomal dominant cerebellar ataxia that is characterized by the early-onset of cerebellar signs and eye movement abnormalities with a very slow disease progression, and has material basis in mutation in the SPTBN2 gene.

Identifier: DOID:0050882
Synonyms: SCA5; spinocerebellar ataxia type 5
Parent terms: is a autosomal dominant cerebellar ataxia
Evidence codes: IEA electronic annotation

Associated genes (1):
- unc-70 (Spectrin beta chain): implicated via orthology, IEA based on SPTBN2 (Hsa), Sptbn2 (Mmu), β-Spec (Dme)
